GO term: cell surface
Species: Aspergillus nidulans FGSC A4
Database: Gene Ontology annotations
Description: The external part of the cell wall and/or plasma membrane.
Identifier: GO:0009986
Synonyms: cell associated; cell bound
Parent terms: is a cellular anatomical structure
Aspect: cellular component
Evidence codes: IBA biological aspect of ancestor; IDA direct assay

Genes annotated directly (1):
- ANIA_07041 (protein msbA): located in, IDA PMID:25294314

Genes annotated directly: is active in, IBA (7):
eglC, btgE, scw4, btgC, aspnd1, ANIA_00472, bgt1
